protein-containing complex binding (GO:0044877) (part 1 of 2)
Homo sapiens, miEAA, GO Annotations indirect mature

microRNAs (1815):
hsa-let-7a-2-3p, hsa-let-7a-3p, hsa-let-7a-5p, hsa-let-7b-3p, hsa-let-7b-5p, hsa-let-7c-3p, hsa-let-7c-5p, hsa-let-7d-5p, hsa-let-7e-5p, hsa-let-7f-1-3p, hsa-let-7f-2-3p, hsa-let-7f-5p, hsa-let-7g-3p, hsa-let-7g-5p, hsa-let-7i-5p, hsa-miR-1-3p, hsa-miR-100-5p, hsa-miR-101-3p, hsa-miR-101-5p, hsa-miR-103a-3p, hsa-miR-105-5p, hsa-miR-106a-3p, hsa-miR-106a-5p, hsa-miR-106b-3p, hsa-miR-106b-5p,
hsa-miR-107, hsa-miR-10a-3p, hsa-miR-10a-5p, hsa-miR-10b-3p, hsa-miR-10b-5p, hsa-miR-1178-5p, hsa-miR-1180-5p, hsa-miR-1182, hsa-miR-1183, hsa-miR-1184, hsa-miR-1185-1-3p, hsa-miR-1185-2-3p, hsa-miR-1185-5p, hsa-miR-1193, hsa-miR-1197, hsa-miR-1200, hsa-miR-1205, hsa-miR-1207-3p, hsa-miR-1207-5p, hsa-miR-1208, hsa-miR-122-5p, hsa-miR-1224-3p, hsa-miR-1225-3p, hsa-miR-1226-5p, hsa-miR-1227-3p,
hsa-miR-1228-5p, hsa-miR-1229-3p, hsa-miR-1229-5p, hsa-miR-122b-5p, hsa-miR-1231, hsa-miR-1233-3p, hsa-miR-1233-5p, hsa-miR-1236-5p, hsa-miR-1237-5p, hsa-miR-1238-3p, hsa-miR-124-3p, hsa-miR-124-5p, hsa-miR-1243, hsa-miR-1245a, hsa-miR-1245b-3p, hsa-miR-1247-3p, hsa-miR-1248, hsa-miR-1249-5p, hsa-miR-1250-3p, hsa-miR-1251-3p, hsa-miR-1251-5p, hsa-miR-1252-3p, hsa-miR-1252-5p, hsa-miR-1255a, hsa-miR-1255b-5p,
hsa-miR-1257, hsa-miR-1258, hsa-miR-125a-3p, hsa-miR-125a-5p, hsa-miR-125b-1-3p, hsa-miR-125b-5p, hsa-miR-126-3p, hsa-miR-126-5p, hsa-miR-1260a, hsa-miR-1260b, hsa-miR-1261, hsa-miR-1262, hsa-miR-1265, hsa-miR-1267, hsa-miR-1268a, hsa-miR-1268b, hsa-miR-1270, hsa-miR-1271-5p, hsa-miR-1272, hsa-miR-1273h-3p, hsa-miR-1273h-5p, hsa-miR-1275, hsa-miR-1276, hsa-miR-1277-3p, hsa-miR-1277-5p,
hsa-miR-1278, hsa-miR-1279, hsa-miR-128-3p, hsa-miR-1281, hsa-miR-1282, hsa-miR-1285-3p, hsa-miR-1285-5p, hsa-miR-1286, hsa-miR-1287-3p, hsa-miR-1287-5p, hsa-miR-1288-3p, hsa-miR-1288-5p, hsa-miR-129-1-3p, hsa-miR-129-2-3p, hsa-miR-129-5p, hsa-miR-1290, hsa-miR-1292-3p, hsa-miR-1292-5p, hsa-miR-1293, hsa-miR-1294, hsa-miR-1295a, hsa-miR-1295b-3p, hsa-miR-1295b-5p, hsa-miR-1296-3p, hsa-miR-1296-5p,
hsa-miR-1297, hsa-miR-1298-3p, hsa-miR-1299, hsa-miR-1301-3p, hsa-miR-1301-5p, hsa-miR-1302, hsa-miR-1303, hsa-miR-1304-3p, hsa-miR-1304-5p, hsa-miR-1305, hsa-miR-1306-5p, hsa-miR-1307-3p, hsa-miR-130a-3p, hsa-miR-130a-5p, hsa-miR-130b-3p, hsa-miR-130b-5p, hsa-miR-132-3p, hsa-miR-1321, hsa-miR-1324, hsa-miR-133a-3p, hsa-miR-134-3p, hsa-miR-134-5p, hsa-miR-1343-3p, hsa-miR-1343-5p, hsa-miR-135a-3p,
hsa-miR-135a-5p, hsa-miR-135b-3p, hsa-miR-135b-5p, hsa-miR-136-5p, hsa-miR-138-1-3p, hsa-miR-139-3p, hsa-miR-139-5p, hsa-miR-140-3p, hsa-miR-141-3p, hsa-miR-141-5p, hsa-miR-142-3p, hsa-miR-142-5p, hsa-miR-143-3p, hsa-miR-143-5p, hsa-miR-144-3p, hsa-miR-145-5p, hsa-miR-1468-3p, hsa-miR-1468-5p, hsa-miR-146a-3p, hsa-miR-146a-5p, hsa-miR-146b-5p, hsa-miR-1470, hsa-miR-147a, hsa-miR-147b-3p, hsa-miR-148a-3p,
hsa-miR-148a-5p, hsa-miR-148b-3p, hsa-miR-148b-5p, hsa-miR-149-3p, hsa-miR-149-5p, hsa-miR-150-5p, hsa-miR-151a-5p, hsa-miR-152-3p, hsa-miR-152-5p, hsa-miR-153-3p, hsa-miR-153-5p, hsa-miR-1537-5p, hsa-miR-154-5p, hsa-miR-155-5p, hsa-miR-15a-3p, hsa-miR-15a-5p, hsa-miR-15b-5p, hsa-miR-16-1-3p, hsa-miR-16-2-3p, hsa-miR-16-5p, hsa-miR-17-3p, hsa-miR-17-5p, hsa-miR-181a-2-3p, hsa-miR-181a-5p, hsa-miR-181b-5p,
hsa-miR-181c-5p, hsa-miR-181d-5p, hsa-miR-182-3p, hsa-miR-182-5p, hsa-miR-1825, hsa-miR-1827, hsa-miR-183-3p, hsa-miR-183-5p, hsa-miR-184, hsa-miR-185-3p, hsa-miR-185-5p, hsa-miR-186-3p, hsa-miR-186-5p, hsa-miR-187-5p, hsa-miR-188-3p, hsa-miR-18a-3p, hsa-miR-18a-5p, hsa-miR-18b-5p, hsa-miR-1908-5p, hsa-miR-1909-3p, hsa-miR-1909-5p, hsa-miR-190a-3p, hsa-miR-190a-5p, hsa-miR-191-5p, hsa-miR-1910-3p,
hsa-miR-1910-5p, hsa-miR-1911-3p, hsa-miR-1912-3p, hsa-miR-1913, hsa-miR-1914-3p, hsa-miR-1914-5p, hsa-miR-1915-3p, hsa-miR-192-3p, hsa-miR-192-5p, hsa-miR-193a-3p, hsa-miR-193b-3p, hsa-miR-193b-5p, hsa-miR-194-3p, hsa-miR-194-5p, hsa-miR-195-3p, hsa-miR-195-5p, hsa-miR-196a-3p, hsa-miR-196a-5p, hsa-miR-196b-3p, hsa-miR-196b-5p, hsa-miR-197-3p, hsa-miR-197-5p, hsa-miR-1972, hsa-miR-1976, hsa-miR-198,
hsa-miR-199a-3p, hsa-miR-199a-5p, hsa-miR-199b-3p, hsa-miR-199b-5p, hsa-miR-19a-3p, hsa-miR-19b-1-5p, hsa-miR-19b-2-5p, hsa-miR-19b-3p, hsa-miR-200a-3p, hsa-miR-200b-3p, hsa-miR-200c-3p, hsa-miR-202-3p, hsa-miR-203a-3p, hsa-miR-203a-5p, hsa-miR-203b-3p, hsa-miR-204-3p, hsa-miR-205-3p, hsa-miR-205-5p, hsa-miR-2052, hsa-miR-206, hsa-miR-208a-3p, hsa-miR-208a-5p, hsa-miR-208b-3p, hsa-miR-208b-5p, hsa-miR-20a-5p,
hsa-miR-20b-3p, hsa-miR-20b-5p, hsa-miR-21-5p, hsa-miR-210-3p, hsa-miR-210-5p, hsa-miR-211-3p, hsa-miR-2110, hsa-miR-2113, hsa-miR-2114-3p, hsa-miR-2114-5p, hsa-miR-2115-3p, hsa-miR-2115-5p, hsa-miR-2116-3p, hsa-miR-2116-5p, hsa-miR-2117, hsa-miR-212-3p, hsa-miR-212-5p, hsa-miR-214-3p, hsa-miR-214-5p, hsa-miR-215-3p, hsa-miR-215-5p, hsa-miR-216a-3p, hsa-miR-216a-5p, hsa-miR-216b-3p, hsa-miR-216b-5p,
hsa-miR-217-5p, hsa-miR-218-2-3p, hsa-miR-218-5p, hsa-miR-219a-1-3p, hsa-miR-219a-2-3p, hsa-miR-219b-3p, hsa-miR-219b-5p, hsa-miR-22-3p, hsa-miR-22-5p, hsa-miR-221-3p, hsa-miR-221-5p, hsa-miR-222-3p, hsa-miR-222-5p, hsa-miR-223-3p, hsa-miR-224-3p, hsa-miR-224-5p, hsa-miR-2276-3p, hsa-miR-2276-5p, hsa-miR-2277-3p, hsa-miR-2278, hsa-miR-2355-5p, hsa-miR-2392, hsa-miR-23a-3p, hsa-miR-23a-5p, hsa-miR-23b-3p,
hsa-miR-23b-5p, hsa-miR-23c, hsa-miR-24-3p, hsa-miR-2467-3p, hsa-miR-2467-5p, hsa-miR-25-3p, hsa-miR-25-5p, hsa-miR-2681-5p, hsa-miR-2682-3p, hsa-miR-2682-5p, hsa-miR-26a-5p, hsa-miR-26b-5p, hsa-miR-27a-3p, hsa-miR-27b-3p, hsa-miR-27b-5p, hsa-miR-28-5p, hsa-miR-2861, hsa-miR-2909, hsa-miR-296-5p, hsa-miR-297, hsa-miR-298, hsa-miR-299-5p, hsa-miR-29a-3p, hsa-miR-29a-5p, hsa-miR-29b-1-5p,
hsa-miR-29b-2-5p, hsa-miR-29b-3p, hsa-miR-29c-3p, hsa-miR-300, hsa-miR-301a-3p, hsa-miR-301a-5p, hsa-miR-301b-3p, hsa-miR-301b-5p, hsa-miR-302a-3p, hsa-miR-302a-5p, hsa-miR-302b-3p, hsa-miR-302b-5p, hsa-miR-302c-3p, hsa-miR-302c-5p, hsa-miR-302d-3p, hsa-miR-302d-5p, hsa-miR-302e, hsa-miR-302f, hsa-miR-3064-3p, hsa-miR-3065-3p, hsa-miR-3065-5p, hsa-miR-3074-5p, hsa-miR-30a-3p, hsa-miR-30a-5p, hsa-miR-30b-3p,
hsa-miR-30b-5p, hsa-miR-30c-1-3p, hsa-miR-30c-2-3p, hsa-miR-30c-5p, hsa-miR-30d-3p, hsa-miR-30d-5p, hsa-miR-30e-3p, hsa-miR-30e-5p, hsa-miR-31-5p, hsa-miR-3116, hsa-miR-3118, hsa-miR-3120-3p, hsa-miR-3120-5p, hsa-miR-3121-3p, hsa-miR-3121-5p, hsa-miR-3122, hsa-miR-3123, hsa-miR-3124-3p, hsa-miR-3125, hsa-miR-3126-3p, hsa-miR-3126-5p, hsa-miR-3128, hsa-miR-3129-3p, hsa-miR-3129-5p, hsa-miR-3130-5p,
hsa-miR-3132, hsa-miR-3133, hsa-miR-3135a, hsa-miR-3135b, hsa-miR-3136-3p, hsa-miR-3138, hsa-miR-3139, hsa-miR-3140-3p, hsa-miR-3141, hsa-miR-3143, hsa-miR-3144-3p, hsa-miR-3144-5p, hsa-miR-3146, hsa-miR-3147, hsa-miR-3148, hsa-miR-3150a-3p, hsa-miR-3150b-3p, hsa-miR-3151-5p, hsa-miR-3152-3p, hsa-miR-3152-5p, hsa-miR-3153, hsa-miR-3154, hsa-miR-3155a, hsa-miR-3155b, hsa-miR-3156-3p,
hsa-miR-3157-5p, hsa-miR-3158-3p, hsa-miR-3158-5p, hsa-miR-3159, hsa-miR-3160-3p, hsa-miR-3160-5p, hsa-miR-3161, hsa-miR-3163, hsa-miR-3164, hsa-miR-3166, hsa-miR-3167, hsa-miR-3169, hsa-miR-3170, hsa-miR-3173-3p, hsa-miR-3174, hsa-miR-3175, hsa-miR-3176, hsa-miR-3177-5p, hsa-miR-3179, hsa-miR-3180, hsa-miR-3180-3p, hsa-miR-3183, hsa-miR-3184-5p, hsa-miR-3185, hsa-miR-3187-3p,
hsa-miR-3187-5p, hsa-miR-3188, hsa-miR-3189-3p, hsa-miR-3189-5p, hsa-miR-3190-3p, hsa-miR-3190-5p, hsa-miR-3191-3p, hsa-miR-3191-5p, hsa-miR-3192-5p, hsa-miR-3194-3p, hsa-miR-3194-5p, hsa-miR-3196, hsa-miR-32-3p, hsa-miR-32-5p, hsa-miR-3200-3p, hsa-miR-3200-5p, hsa-miR-3201, hsa-miR-3202, hsa-miR-320a-3p, hsa-miR-320b, hsa-miR-320c, hsa-miR-320d, hsa-miR-320e, hsa-miR-323a-3p, hsa-miR-323a-5p,
hsa-miR-324-3p, hsa-miR-324-5p, hsa-miR-326, hsa-miR-328-3p, hsa-miR-328-5p, hsa-miR-329-3p, hsa-miR-329-5p, hsa-miR-330-3p, hsa-miR-330-5p, hsa-miR-331-3p, hsa-miR-335-3p, hsa-miR-335-5p, hsa-miR-337-3p, hsa-miR-338-3p, hsa-miR-338-5p, hsa-miR-339-5p, hsa-miR-33a-5p, hsa-miR-33b-3p, hsa-miR-33b-5p, hsa-miR-340-3p, hsa-miR-340-5p, hsa-miR-342-3p, hsa-miR-345-5p, hsa-miR-346, hsa-miR-34a-3p,
hsa-miR-34a-5p, hsa-miR-34b-3p, hsa-miR-34b-5p, hsa-miR-34c-5p, hsa-miR-3529-3p, hsa-miR-3605-5p, hsa-miR-3606-3p, hsa-miR-3609, hsa-miR-361-3p, hsa-miR-361-5p, hsa-miR-3611, hsa-miR-3612, hsa-miR-3613-3p, hsa-miR-3614-5p, hsa-miR-3616-3p, hsa-miR-3616-5p, hsa-miR-3617-3p, hsa-miR-3617-5p, hsa-miR-362-3p, hsa-miR-362-5p, hsa-miR-3622a-3p, hsa-miR-3622a-5p, hsa-miR-3622b-3p, hsa-miR-3622b-5p, hsa-miR-363-3p,
hsa-miR-363-5p, hsa-miR-3646, hsa-miR-3649, hsa-miR-3650, hsa-miR-3652, hsa-miR-3654, hsa-miR-3658, hsa-miR-3659, hsa-miR-365a-3p, hsa-miR-365b-3p, hsa-miR-3661, hsa-miR-3662, hsa-miR-3663-3p, hsa-miR-3663-5p, hsa-miR-3664-3p, hsa-miR-3664-5p, hsa-miR-3665, hsa-miR-3666, hsa-miR-3667-3p, hsa-miR-3668, hsa-miR-367-3p, hsa-miR-367-5p, hsa-miR-3670, hsa-miR-3671, hsa-miR-3672,
hsa-miR-3674, hsa-miR-3678-3p, hsa-miR-3679-3p, hsa-miR-3679-5p, hsa-miR-3680-3p, hsa-miR-3680-5p, hsa-miR-3681-3p, hsa-miR-3685, hsa-miR-3686, hsa-miR-3688-3p, hsa-miR-3688-5p, hsa-miR-3689a-3p, hsa-miR-3689b-3p, hsa-miR-3689c, hsa-miR-3689d, hsa-miR-369-3p, hsa-miR-3690, hsa-miR-3691-3p, hsa-miR-3691-5p, hsa-miR-3692-3p, hsa-miR-370-3p, hsa-miR-370-5p, hsa-miR-3714, hsa-miR-371a-3p, hsa-miR-371a-5p,
hsa-miR-371b-5p, hsa-miR-372-3p, hsa-miR-372-5p, hsa-miR-373-3p, hsa-miR-373-5p, hsa-miR-374a-3p, hsa-miR-374a-5p, hsa-miR-374b-5p, hsa-miR-374c-3p, hsa-miR-374c-5p, hsa-miR-375-3p, hsa-miR-376a-2-5p, hsa-miR-376b-5p, hsa-miR-376c-3p, hsa-miR-376c-5p, hsa-miR-377-3p, hsa-miR-377-5p, hsa-miR-378a-3p, hsa-miR-378a-5p, hsa-miR-378b, hsa-miR-378c, hsa-miR-378d, hsa-miR-378e, hsa-miR-378f, hsa-miR-378h,
hsa-miR-378i, hsa-miR-378j, hsa-miR-379-3p, hsa-miR-380-3p, hsa-miR-380-5p, hsa-miR-381-3p, hsa-miR-382-5p, hsa-miR-383-3p, hsa-miR-384, hsa-miR-3907, hsa-miR-3908, hsa-miR-3910, hsa-miR-3911, hsa-miR-3912-5p, hsa-miR-3913-5p, hsa-miR-3914, hsa-miR-3915, hsa-miR-3916, hsa-miR-3919, hsa-miR-3920, hsa-miR-3921, hsa-miR-3922-3p, hsa-miR-3922-5p, hsa-miR-3924, hsa-miR-3925-5p,
hsa-miR-3926, hsa-miR-3927-3p, hsa-miR-3927-5p, hsa-miR-3928-3p, hsa-miR-3929, hsa-miR-3934-5p, hsa-miR-3935, hsa-miR-3937, hsa-miR-3940-3p, hsa-miR-3941, hsa-miR-3942-3p, hsa-miR-3942-5p, hsa-miR-3943, hsa-miR-3944-5p, hsa-miR-3945, hsa-miR-3973, hsa-miR-3975, hsa-miR-3978, hsa-miR-409-3p, hsa-miR-410-3p, hsa-miR-411-3p, hsa-miR-411-5p, hsa-miR-412-3p, hsa-miR-421, hsa-miR-422a,
hsa-miR-423-3p, hsa-miR-423-5p, hsa-miR-424-5p, hsa-miR-425-3p, hsa-miR-425-5p, hsa-miR-4251, hsa-miR-4252, hsa-miR-4253, hsa-miR-4254, hsa-miR-4255, hsa-miR-4256, hsa-miR-4257, hsa-miR-4259, hsa-miR-4260, hsa-miR-4261, hsa-miR-4262, hsa-miR-4265, hsa-miR-4266, hsa-miR-4267, hsa-miR-4268, hsa-miR-4269, hsa-miR-4270, hsa-miR-4271, hsa-miR-4273, hsa-miR-4275,
hsa-miR-4276, hsa-miR-4277, hsa-miR-4278, hsa-miR-4279, hsa-miR-4280, hsa-miR-4281, hsa-miR-4282, hsa-miR-4283, hsa-miR-4284, hsa-miR-4287, hsa-miR-4288, hsa-miR-4289, hsa-miR-429, hsa-miR-4290, hsa-miR-4291, hsa-miR-4292, hsa-miR-4294, hsa-miR-4295, hsa-miR-4296, hsa-miR-4298, hsa-miR-4302, hsa-miR-4303, hsa-miR-4306, hsa-miR-4307, hsa-miR-4308,
hsa-miR-4310, hsa-miR-4311, hsa-miR-4312, hsa-miR-4313, hsa-miR-4314, hsa-miR-4316, hsa-miR-4317, hsa-miR-4318, hsa-miR-432-3p, hsa-miR-432-5p, hsa-miR-4322, hsa-miR-4324, hsa-miR-4325, hsa-miR-4328, hsa-miR-4329, hsa-miR-433-3p, hsa-miR-433-5p, hsa-miR-4330, hsa-miR-4418, hsa-miR-4421, hsa-miR-4423-3p, hsa-miR-4423-5p, hsa-miR-4424, hsa-miR-4426, hsa-miR-4429,
hsa-miR-4430, hsa-miR-4432, hsa-miR-4433a-3p, hsa-miR-4434, hsa-miR-4435, hsa-miR-4436a, hsa-miR-4436b-3p, hsa-miR-4436b-5p, hsa-miR-4438, hsa-miR-4441, hsa-miR-4443, hsa-miR-4445-5p, hsa-miR-4446-3p, hsa-miR-4446-5p, hsa-miR-4447, hsa-miR-4452, hsa-miR-4453, hsa-miR-4454, hsa-miR-4455, hsa-miR-4458, hsa-miR-4463, hsa-miR-4464, hsa-miR-4465, hsa-miR-4466, hsa-miR-4468,
hsa-miR-4469, hsa-miR-4470, hsa-miR-4471, hsa-miR-4472, hsa-miR-4473, hsa-miR-4474-3p, hsa-miR-4476, hsa-miR-4477a, hsa-miR-4478, hsa-miR-448, hsa-miR-4480, hsa-miR-4481, hsa-miR-4482-5p, hsa-miR-4483, hsa-miR-4485-5p, hsa-miR-4486, hsa-miR-4487, hsa-miR-4488, hsa-miR-4490, hsa-miR-4492, hsa-miR-4493, hsa-miR-4494, hsa-miR-4495, hsa-miR-4496, hsa-miR-4498,
hsa-miR-449a, hsa-miR-449b-3p, hsa-miR-449b-5p, hsa-miR-449c-3p, hsa-miR-449c-5p, hsa-miR-4500, hsa-miR-4501, hsa-miR-4504, hsa-miR-4505, hsa-miR-4506, hsa-miR-4508, hsa-miR-450a-1-3p, hsa-miR-450a-2-3p, hsa-miR-450b-3p, hsa-miR-450b-5p, hsa-miR-4510, hsa-miR-4512, hsa-miR-4514, hsa-miR-4516, hsa-miR-4517, hsa-miR-4519, hsa-miR-451a, hsa-miR-451b, hsa-miR-452-3p, hsa-miR-452-5p,
hsa-miR-4520-3p, hsa-miR-4521, hsa-miR-4522, hsa-miR-4524a-3p, hsa-miR-4524b-3p, hsa-miR-4525, hsa-miR-4527, hsa-miR-4528, hsa-miR-4529-5p, hsa-miR-4531, hsa-miR-4533, hsa-miR-4534, hsa-miR-4536-3p, hsa-miR-4537, hsa-miR-4538, hsa-miR-4539, hsa-miR-454-3p, hsa-miR-454-5p, hsa-miR-455-3p, hsa-miR-455-5p, hsa-miR-4632-3p, hsa-miR-4632-5p, hsa-miR-4633-3p, hsa-miR-4635, hsa-miR-4636,
hsa-miR-4637, hsa-miR-4638-3p, hsa-miR-4638-5p, hsa-miR-4639-5p, hsa-miR-4640-5p, hsa-miR-4641, hsa-miR-4642, hsa-miR-4643, hsa-miR-4644, hsa-miR-4645-3p, hsa-miR-4645-5p, hsa-miR-4646-5p, hsa-miR-4647, hsa-miR-4648, hsa-miR-4649-3p, hsa-miR-4650-3p, hsa-miR-4650-5p, hsa-miR-4651, hsa-miR-4652-3p, hsa-miR-4652-5p, hsa-miR-4653-3p, hsa-miR-4653-5p, hsa-miR-4654, hsa-miR-4656, hsa-miR-4658,
hsa-miR-4659a-3p, hsa-miR-4659b-3p, hsa-miR-4660, hsa-miR-4661-3p, hsa-miR-4661-5p, hsa-miR-4662b, hsa-miR-4663, hsa-miR-4665-5p, hsa-miR-4666a-3p, hsa-miR-4666a-5p, hsa-miR-4666b, hsa-miR-4667-3p, hsa-miR-4667-5p, hsa-miR-4668-3p, hsa-miR-4668-5p, hsa-miR-4670-3p, hsa-miR-4670-5p, hsa-miR-4671-3p, hsa-miR-4672, hsa-miR-4673, hsa-miR-4675, hsa-miR-4676-3p, hsa-miR-4676-5p, hsa-miR-4677-3p, hsa-miR-4677-5p,
hsa-miR-4679, hsa-miR-4680-5p, hsa-miR-4681, hsa-miR-4682, hsa-miR-4683, hsa-miR-4684-5p, hsa-miR-4685-3p, hsa-miR-4685-5p, hsa-miR-4686, hsa-miR-4687-5p, hsa-miR-4688, hsa-miR-4689, hsa-miR-4690-3p, hsa-miR-4691-3p, hsa-miR-4691-5p, hsa-miR-4692, hsa-miR-4693-3p, hsa-miR-4694-3p, hsa-miR-4694-5p, hsa-miR-4695-5p, hsa-miR-4696, hsa-miR-4697-3p, hsa-miR-4697-5p, hsa-miR-4698, hsa-miR-4699-3p,
hsa-miR-4700-3p, hsa-miR-4700-5p, hsa-miR-4701-3p, hsa-miR-4701-5p, hsa-miR-4703-5p, hsa-miR-4705, hsa-miR-4706, hsa-miR-4708-5p, hsa-miR-4709-3p, hsa-miR-4710, hsa-miR-4711-3p, hsa-miR-4711-5p, hsa-miR-4712-3p, hsa-miR-4713-3p, hsa-miR-4713-5p, hsa-miR-4714-3p, hsa-miR-4714-5p, hsa-miR-4715-3p, hsa-miR-4716-5p, hsa-miR-4717-3p, hsa-miR-4717-5p, hsa-miR-4718, hsa-miR-4719, hsa-miR-4720-3p, hsa-miR-4720-5p
